# LINC02069

Organism: Homo sapiens
Source: Enrichr library lncHUB lncRNA Co-Expression
Set type: genes whose expression correlates most with the named gene across public RNA-seq samples
Resource: https://amp.pharm.mssm.edu/lnchub/

Genes (100):
BECN2, BEND3, C20orf173, CATSPER4, CCT8L2, CDCP2, CIMAP1A, CST8, CYLC2, DAOA, DEFB118, DEFB136, DKKL1, ELOA3DP, EXD1, FAM221B, GLT6D1, GOLGA6A, GOLGA6B, GOLGA6C, GOLGA6D, GOLGA6L2, GOLGA8F, GOLGA8G, GSTT4,
IFNA4, IQCF2, KRTAP10-9, LITAFD, MRGPRG, NFILZ, OR10AG1, OR10C1, OR10K1, OR10K2, OR13C8, OR14J1, OR1A1, OR1S1, OR1S2, OR2AJ1, OR2B3, OR2F2, OR4C5, OR4D9, OR4K2, OR4X1, OR51M1, OR52M1, OR5A1,
OR5A2, OR5AP2, OR5AR1, OR5W2, OR6F1, OR6K6, OR6S1, OR8B12, OR8U3, OR9Q1, PRAMEF18, PROP1, PRR23A, SLC19A4P, SLC35G3, SLC35G4, SLC35G5, SPATA3, SPATA31D4, TAAR5, TAS2R16, TBC1D26, TERB1, TEX54, TMEM225,
TRIM75, USP17L10, USP17L11, USP17L12, USP17L13, USP17L15, USP17L17, USP17L18, USP17L19, USP17L20, USP17L21, USP17L22, USP17L23, USP17L24, USP17L25, USP17L26, USP17L27, USP17L28, USP17L29, USP17L30, USP17L5, WNT8A, ZAN, ZCCHC13, ZIM3
